# pstat5

Organism: Homo sapiens
Source: Harmonizome dataset GeneRIF Biological Term Annotations
Set type: biological term
Association: gene-biological term associations from literature-supported statements describing functions of genes
Measurement: association by literature curation

Genes (15):
AR, EPO, EPOR, FAS, FLT3, IL12A, IL12B, JAK2, JAK3, KIT, NR3C1, PTGS2, STAT3, STAT5A, STAT5B
